microRNA set: FAM8A1
Species: Homo sapiens
Database: miEAA, NPInter mature

microRNAs (37):
hsa-miR-3119, hsa-miR-374b-3p, hsa-miR-9-3p, hsa-miR-342-3p, hsa-miR-203a-3p, hsa-miR-96-3p, hsa-miR-556-3p, hsa-miR-421, hsa-miR-24-2-5p, hsa-miR-26b-3p, hsa-miR-514b-3p, hsa-miR-26a-2-3p, hsa-miR-548p, hsa-miR-134-5p, hsa-miR-570-3p, hsa-miR-548o-3p, hsa-miR-196a-3p, hsa-miR-580-3p, hsa-miR-302a-3p, hsa-miR-374a-3p, hsa-miR-148a-3p, hsa-miR-514a-3p, hsa-miR-4465, hsa-miR-3118, hsa-miR-548v,
hsa-miR-1915-3p, hsa-miR-1322, hsa-miR-27b-3p, hsa-miR-549a-3p, hsa-miR-32-3p, hsa-miR-1271-5p, hsa-miR-182-3p, hsa-miR-1297, hsa-miR-532-3p, hsa-miR-922, hsa-miR-759, hsa-miR-1323
